structural constituent of postsynaptic intermediate filament cytoskeleton
Homo sapiens, SynGO

GO term: GO:0099184

Annotated genes (3):
- NEFL (neurofilament light chain): PMID 25869803 (intacttissue, field, knockout)
- NEFH (neurofilament heavy chain): PMID 25869803 (intacttissue, field, knockout)
- INA (internexin neuronal intermediate filament protein alpha): PMID 25869803 (intacttissue, field, knockout)
